maltose transport
Arabidopsis thaliana, Gene Ontology annotations

The directed movement of maltose into, out of or within a cell, or between cells, by means of some agent such as a transporter or pore. Maltose is the disaccharide 4-O-alpha-D-glucopyranosyl-D-glucopyranose, an intermediate in the catabolism of glycogen and starch.

Identifier: GO:0015768
Parent terms: is a disaccharide transport
Aspect: biological process
Evidence codes: IDA direct assay; IEA electronic annotation

Genes annotated directly (3):
- AT5G17523 (maltose excess-like protein): involved in, IEA
- RCP1 (root cap 1 (RCP1)): involved in, IEA
- SUC9 (sucrose-proton symporter 9): involved in, IDA PMID:17098854
